GO term: formaldehyde biosynthetic process
Species: Mus musculus
Database: Gene Ontology annotations
Description: The chemical reactions and pathways resulting in the formation of formaldehyde (methanal, H2C=O), the simplest aldehyde.
Identifier: GO:0046293
Synonyms: formaldehyde anabolism; formaldehyde biosynthesis; formaldehyde formation; formaldehyde synthesis; methanal biosynthesis; methanal biosynthetic process
Parent terms: is a small molecule biosynthetic process; is a aldehyde biosynthetic process; is a formaldehyde metabolic process
Aspect: biological process
Evidence codes: IEA electronic annotation; ISO sequence orthology

Genes annotated directly (1):
- Kdm3a (lysine (K)-specific demethylase 3A): involved in, IEA; ISO
